Set: Schwann Cell Development (GO:0014044)
Species: Homo sapiens
Database: Enrichr library GO Biological Process 2026
Set type: genes annotated to a Gene Ontology biological process
Resource: http://www.geneontology.org/

Genes (9):
MYOC, NF1, ADGRG6, SIRT2, CNTNAP1, ARHGEF10, PARD3, SKI, LGI4
